Term: liver cell line
Species: Homo sapiens
Database: TISSUES (Jensen lab), knowledge channel; confidence from 1 to 5
Identifier: BTO:0000224
Child terms with annotated genes: liver epithelial cell line (1)
Aspect: BrendaTissueOBO

Genes annotated directly: confidence 4, UniProtKB-RC (201):
LAMTOR3, TAF11, PLEKHO1, SGMS1, ATAD2, TMOD1, IGLL5, SYAP1, PRKAG1, PRSS53, HEMGN, CYP4F2, FGG, MPZL1, SDR9C7, MYL4, ETFB, TMT1A, SMC2, INSR, MAGED1, EPHX1, TMEM268, TTLL3, IGFBP2,
DCAF11, TGOLN2, CEPT1, SERPINA4, ARL17B, EEF1G, GFER, PSG4, TIMM50, NDUFAF7, RAD23A, PTAFR, TLR4, AP3D1, AGPAT3, TMCO6, AHSG, ITSN2, TRAPPC6B, NUSAP1, BRF2, CLU, ETFDH, ATP5IF1, MMP25,
NIN, BTG2, ERGIC3, AHCTF1, MT-CO2, LIMS1, PTP4A1, CIB1, DPYSL2, ZNF367, PURA, PAFAH1B2, LY86, USP54, TACO1, YOD1, ANKRD49, SF1, MAP3K4, ATG5, EGFL6, ATP5MJ, EDA, RPS4Y1, PHACTR4,
TMPRSS6, NTN4, FNDC5, UGGT2, HBG2, RBP4, MT1F, DNALI1, EIF3J, PARL, PRG4, ARPC2, USP39, FAM156B, MTR, BNIP3L, PIK3AP1, LSS, MASP1, RBM26, MAP4K1, UBE2Q1, SERPINC1, NFE2L2, ALB,
SULT1C2, PPME1, MCM10, BIRC3, MED12L, SERPINA10, SMARCD2, PAFAH1B3, ITGA2B, EIF2AK1, NFE2, COQ6, ADH4, AP1AR, B4GALT1, WARS1, STRADB, AIMP2, MT1H, REN, OGFOD2, ARL17A, GSTM1, RPS14, NCOR2,
HBG1, TNFSF12, CLEC4G, STIM1, CYP4F3, LSM3, SLC25A47, MS4A6A, ITSN1, LEPR, SLC22A9, STOML1, NUP50, OLA1, ZC3HAV1, ST6GALNAC4, ILF2, BLOC1S2, SPTAN1, ITIH4, SACS, TST, SLC2A5, PTTG1, CTNNB1,
PECR, RUVBL2, RNASE3, PROM1, ST3GAL1, LRRC59, CREB3, TMEM59, CLEC2D, TAX1BP1, A8K9N1_HUMAN, FAM156A, AK2, VRK1, OXA1L, GSDMB, GPD1, CUL4B, ATPAF1, SPI1, CALD1, SLC23A1, ASPG, CIAPIN1, CSGALNACT2,
FRA10AC1, TMEM184C, SLC25A39, IMMT, GK, CPD, TF, BIRC2, TBC1D4, SLC22A4, NPDC1, CYP3A7, PSG9, GPX3, EPOR, SERPINA1, SLMAP, THPO, SERPINA11, ATG4D, PHLDA1, PDIA3, ERMAP, WDR26, PRXL2A,
AGA
